head
Caenorhabditis briggsae, WormBase anatomy annotations

anterior-most body region containing the pharynx.

Identifier: WBbt:0005739
Parent terms: is a body region
Child terms with annotated genes: head ganglion (3); head neuron (2)

Genes expressed here (1):
- Cbr-lin-59 (Protein CBR-LIN-59): partial, WBPaper00028524

Further genes annotated to more specific terms (3):
Cbr-gcy-8, Cbr-gcy-18, Cbr-hda-1
